# NEK5 (NIMA related kinase 5)

Organism: Homo sapiens
Source: KEA3, The Kinase Library library
Content: substrates predicted from peptide-array kinase motifs

Predicted substrates (849):
ABCA8, ABCF2, ABI1, ABI3, ABLIM1, ACLY, ACSS2, ACTA1, ACTA2, ACTB, ACTC1, ACTG1, ACTG2, ADAM10, ADAR, ADARB2, ADCY2, ADCY5, ADD1, ADGRE5, ADRA1A, ADRA1D, ADRA2A, ADRB2, AFDN,
AFF4, AGFG1, AGL, AGMO, AHNAK, AKAP6, AKNA, AKT1, AKT2, AKT3, AMOT, AMOTL2, ANAPC1, ANKLE2, ANXA1, AP1M1, AP1M2, APTX, AQP9, ARAF, ARAP3, ARFGEF3, ARHGAP17, ARHGAP19, ARHGAP39,
ARHGAP45, ARHGAP6, ARHGEF10L, ARHGEF11, ARMC1, ARPC4, ARPC4-TTLL3, ARPP21, ARVCF, ASPSCR1, ATAD2B, ATF2, ATIC, ATM, ATN1, ATOX1, ATP11A, ATRIP, ATXN1, ATXN2L, AVEN, BABAM1, BAG2, BAIAP2, BAIAP2L1,
BANK1, BCCIP, BCR, BDKRB2, BICD2, BLM, BOD1L1, BORA, BORCS7, BRAF, BRCA1, BTG1, BTK, CAD, CAMK2A, CAMK2B, CAMK2D, CAMLG, CAMSAP2, CAPN1, CAPZB, CARHSP1, CARMIL2, CASC3, CASKIN2,
CASP3, CASP8AP2, CBL, CCDC85C, CCDC88A, CCT3, CD5, CD6, CDAN1, CDC16, CDC20, CDC37, CDC42, CDC42EP1, CDCA3, CDK11A, CDK11B, CDK12, CDK13, CDKN2A, CDV3, CEACAM1, CENPA, CENPK, CENPT,
CEP135, CEP170B, CEP192, CEP55, CEP72, CGN, CHAMP1, CHCHD3, CHEK2, CIC, CINP, CISD1, CKAP5, CLASP1, CLCN1, CLCN7, CLDN18, CLK3, CLMP, CMKLR1, CNOT12, COBLL1, COQ7, CORO1A, CPSF7,
CRIP1, CRTC2, CSNK1D, CSNK1E, CSNK2B, CTNNB1, CTNND1, CTTN, CTTNBP2NL, CYFIP1, CYP2E1, CYP3A4, CYTH2, CYTH3, DAB2IP, DAPK3, DAPP1, DCK, DDR1, DDX10, DDX17, DDX27, DDX3X, DDX5, DDX56,
DDX6, DENND1B, DENND4B, DEPTOR, DES, DGKD, DIAPH1, DIDO1, DIP2A, DIP2B, DKC1, DLG1, DLG4, DMWD, DNM1L, DOCK10, DOCK5, DOCK7, DOCK8, DOP1B, DOT1L, DRD2, DSCAM, DSG2, DSP,
DTNA, DUT, DVL3, E4F1, ECE1, ECT2, EDC4, EEF1G, EEF2K, EHMT2, EIF2AK2, EIF2AK4, EIF4B, EIF4E, EIF4G2, ELF2, ELFN1, ELOA, EMC2, EP400, EPHB1, EPHB4, EPN1, EPRS1, EPS15L1,
EPS8, EPS8L1, ERBB2, ERBB4, ERG, ESYT2, EXOC2, EXPH5, EYA3, FAM117B, FAM169A, FANCA, FASN, FAT1, FBXO38, FCGR2A, FERMT3, FGA, FHIP1B, FHOD1, FKBP15, FLNA, FMOD, FNBP4, FOXJ2,
FOXJ3, FOXO3, FRAS1, FRK, FRMD4B, FRMD8, FRYL, FSCN1, FUS, FYN, G6PD, GABBR1, GCLM, GEMIN8, GFI1, GGCX, GIPC1, GIPC3, GIT1, GNA15, GNB2, GNB4, GPATCH8, GPR68, GRAMD2B,
GRIN2A, GRK4, GSDMD, GSK3A, GSR, GTF2F1, GTF3C5, HADHB, HASPIN, HAUS8, HDAC4, HDAC7, HERC1, HIPK2, HIRA, HMGXB4, HNRNPA2B1, HNRNPA3, HNRNPK, HNRNPL, HNRNPLL, HNRNPUL1, HOXB7, HRH1, HS1BP3,
HSP90AA1, HSP90AB1, HSP90B1, HSPA8, HSPA9, HUWE1, IFI16, ILK, INCENP, INF2, ING1, IRAG1, IRAK4, IRX4, IST1, ITGB4, ITPRID2, ITSN2, JAK1, JMJD1C, JPH1, JPH2, JUP, KATNA1, KCNA5,
KCNJ12, KCNK12, KCNK3, KCNQ1, KCNQ2, KCNQ3, KCNQ4, KCNQ5, KCTD10, KHDRBS1, KIF13A, KIF20A, KLC2, KLF5, KMT2A, KMT2D, KMT2E, KNG1, KRT6A, LARP1, LATS1, LATS2, LBR, LDB1, LEMD3,
LGALSL, LIG4, LIMCH1, LIMK2, LLGL2, LMNA, LMNB2, LMO7, LPAR1, LPP, LRBA, LRCH2, LRP2, LRRC8A, LRRFIP1, LRRFIP2, LRRK2, LSG1, LSM14A, LSM14B, LTB4R, LUZP1, LYST, LZTS1, LZTS2,
MAD1L1, MAFG, MAP1A, MAP1B, MAP1LC3B, MAP2K2, MAP2K7, MAP3K1, MAP3K11, MAP3K21, MAP3K7, MAP4K1, MAP4K2, MAP7D1, MAPK1, MAPK3, MAPRE2, MARCHF7, MARCKS, MARS1, MASTL, MATR3, MCF2L, MCM2, MCTS1,
MDC1, MECP2, MED1, MED19, MED29, MEPCE, METAP2, MICAL3, MICALL1, MIDEAS, MIGA2, MINK1, MIS18BP1, MKI67, MKNK2, MOB1A, MOB1B, MOB3A, MRE11, MRTFA, MSANTD4, MSL3, MSX2, MTA1, MTCL1,
MTMR1, MTMR10, MYBBP1A, MYBPC2, MYH1, MYH13, MYH2, MYH3, MYH4, MYH6, MYH7, MYH8, MYH9, MYL9, MYO10, MYO18A, MYO3A, MYO9B, N4BP3, NAB2, NANOG, NAV2, NAV3, NCAPH, NCAPH2,
NCOR2, NDRG1, NEDD1, NEDD4, NEK9, NELFE, NEMF, NES, NF1, NFATC4, NFIC, NHERF1, NHERF2, NHSL1, NHSL3, NIN, NLGN4X, NOC2L, NOL6, NONO, NOP2, NOTCH1, NOTCH2, NPIPB9, NR0B2,
NR1I2, NR1I3, NR2F6, NR3C1, NRG3, NSD1, NSFL1C, NSMCE4A, NTHL1, NUAK1, NUAK2, NUDT5, NUMA1, NUMB, NUMBL, NUP107, NUP133, NUP35, NUP50, OBI1, OBSCN, OGFR, ORAI1, OSBPL8, OSBPL9,
OXSR1, P2RX3, PA2G4, PACS1, PACSIN2, PAK1, PALS1, PARK7, PARVA, PARVB, PASK, PATZ1, PBX1, PCYT1A, PDCD10, PDCD11, PDE3A, PDLIM2, PDLIM3, PDLIM4, PDLIM5, PDXDC1, PDZK1IP1, PEAR1, PELI2,
PELP1, PFKFB2, PGAM1, PGAM2, PGAM4, PHACTR4, PHF12, PHF3, PHLDB1, PHLPP1, PIK3R1, PIMREG, PINK1, PIP4K2A, PITPNM1, PKN2, PKP1, PKP2, PKP3, PKP4, PLCH1, PLD1, PLD2, PLEC, PLEK,
PLEK2, PLEKHA5, PLEKHO1, PLPP2, PNP, PNPO, POLR1G, PPHLN1, PPIA, PPIF, PPIP5K1, PPP1R12A, PPP1R12C, PPP1R18, PPP1R3E, PPP2R5C, PPP2R5D, PRC1, PRDM13, PRKAA1, PRKAA2, PRKCG, PRKD3, PRKDC, PRKG1,
PROB1, PRPF38B, PRR12, PRR14, PRRC2A, PRRC2B, PRRC2C, PTDSS1, PTGDR2, PTK2, PTPN13, PTPN18, PTPN23, PTPN6, PTPRA, PTPRK, PTPRU, PUM1, PURA, PXN, PYGO2, PYM1, RAB11FIP1, RAB40C, RAB6A,
RAC1, RAC2, RAC3, RACK1, RAD1, RAF1, RAI1, RAI14, RALGAPA2, RAN, RANBP10, RANBP2, RANGAP1, RAPH1, RASAL2, RASAL3, RASSF1, RBBP8NL, RBL2, RBM14, RBM15B, RBMX, RBMXL1, RCC2, REEP2,
RELT, REPS1, RET, RFX7, RGS12, RGS13, RHBDD1, RHBDF2, RHPN2, RICTOR, RIF1, RIGI, RIPOR3, RMDN3, RMI1, RORA, RPA2, RPL18, RPL4, RPL5, RPS14, RPS20, RPS28, RRAGC, RRAGD,
RRAS, RREB1, RRP1B, RSRC2, RTTN, S1PR1, SACK1H, SAMD14, SAMD4A, SAPCD2, SASH1, SASH3, SATB1, SBF1, SBNO1, SCAMP4, SCN5A, SCNM1, SEC16A, SEMA6A, SENP3, SEPHS1, SEPTIN2, SERPINB5, SF3B1,
SFPQ, SH3BP1, SH3BP4, SH3KBP1, SH3PXD2A, SHB, SHC1, SIK2, SIK3, SIPA1L1, SIT1, SLAIN2, SLC12A7, SLC12A8, SLC15A1, SLC49A4, SLC4A2, SLK, SLTM, SMARCA4, SMARCA5, SMTNL2, SNAP23, SNAP25, SNRNP70,
SNRPA1, SOCS6, SORBS3, SOX10, SOX7, SP100, SPAG5, SPATA31H1, SPATS2L, SPEN, SPN, SPNS1, SRC, SRCAP, SRGAP2, SRRM1, SRRM2, SRSF1, SRSF2, SSH2, SSTR2, STAC3, STAT1, STK3, STK38,
STK38L, STK39, STK4, STOM, STON2, STT3B, STXBP1, SUGT1, SYDE1, SYNM, SYTL4, TADA3, TAF2, TAF4, TANC1, TAOK1, TARDBP, TBC1D10C, TBC1D22A, TBC1D4, TBC1D5, TBXA2R, TCF12, TCOF1, TGIF2LX,
TGIF2LY, TGM1, TGM3, TICRR, TIPRL, TIRAP, TKT, TMEM119, TMEM169, TMEM192, TMEM236, TMEM237, TMF1, TMPO, TNFRSF4, TNIK, TNKS, TNNT2, TNRC6B, TNS1, TOP2A, TOPBP1, TOR1AIP1, TOR1AIP2, TP53,
TP53BP1, TRA2B, TRAPPC14, TRIM24, TRIM28, TRIM29, TRIOBP, TRIP12, TRIR, TRMT2A, TRPM7, TRPV4, TRRAP, TTC7A, TTF2, TTN, TUBB1, TWIST1, TYRO3, UBAP1, UBAP2L, UBE2I, UBE4B, UBXN1, UBXN7,
UFL1, UGP2, ULK1, USP24, USP32, USP36, USP6NL, USP9X, UTP15, VAC14, VAMP3, VANGL1, VCL, VDAC1, VDAC2, VDAC3, VDR, VIM, VRK2, VTN, WAC, WASHC2A, WASHC2C, WDR24, WDR62,
WNK1, XRCC1, XRCC4, YAF2, YAP1, YES1, YY1, ZAP70, ZBTB7A, ZC3H10, ZC3H11A, ZC3H11B, ZC3H13, ZC3HAV1, ZCCHC17, ZDHHC5, ZKSCAN1, ZMYND8, ZNF106, ZNF335, ZNF638, ZNF687, ZNF79, ZYX
